PMC7312607 F7
Homo sapiens, Enrichr library PFOCR Pathways 2023

Study: PMC7312607
Set type: genes read from a pathway figure of a published paper
Resource: https://pfocr.wikipathways.org/

Genes (16):
CAT, CEBPB, FKBP4, FOS, GRIP1, GRK2, HDAC2, IFNG, JUN, NCOA2, NFKBIA, PDE4D, PTGS2, SMAD3, STAT3, UNK
